flavonoid metabolic process
Macaca mulatta, Gene Ontology annotations

The chemical reactions and pathways involving flavonoids, a group of water-soluble phenolic derivatives containing a flavan skeleton including flavones, flavonols and flavanoids, and anthocyanins.

Identifier: GO:0009812
Synonyms: flavonoid metabolism
Parent terms: is a metabolic process
Child terms with annotated genes: flavonoid catabolic process (1); flavone metabolic process (2)
Aspect: biological process
Evidence codes: IEA electronic annotation

Genes annotated directly (3):
- SULT1C4 (sulfotransferase family 1C member 4): involved in, IEA
- SULT1B1 (sulfotransferase family 1B member 1): involved in, IEA
- UGT1A1 (UDP glucuronosyltransferase 1 family, polypeptide A1): involved in, IEA

Further genes annotated to more specific terms (1):
LCT
